Organism: Homo sapiens
Source: CellMarker 2.0
Tissue: Skeletal muscle
Condition: Rhabdomyosarcoma

Marker genes (1):
- ACTN1 (actinin alpha 1): experiment (PMID 33627785)

Cell type: Myoblast, Skeletal muscle, Rhabdomyosarcoma
Cell Ontology: CL:0000056
Papers: FOXF1 is required for the oncogenic properties of PAX3-FOXO1 in rhabdomyosarcoma. Oncogene 2021 (PMID 33627785)
